Organism: Xenopus tropicalis
Source: Gene Ontology annotations
Aspect: biological process
Evidence codes: ISS sequence or structural similarity

Genes annotated directly (1):
- cpeb3 (cytoplasmic polyadenylation element binding protein 3): acts upstream of or within, ISS

GO term: negative regulation of cytoplasmic translational elongation
Any process that stops, prevents or reduces the frequency, rate or extent of cytoplasmic translational elongation.
Identifier: GO:1900248
Synonyms: down regulation of cytoplasmic translational elongation; down-regulation of cytoplasmic translational elongation; downregulation of cytoplasmic translational elongation
Parent terms: is a negative regulation of translational elongation; is a regulation of cytoplasmic translational elongation; is a negative regulation of cytoplasmic translation
Regulates: negatively regulates cytoplasmic translational elongation
